# mRNA modification

Organism: Homo sapiens
Source: Harmonizome dataset GO Biological Process Annotations 2025
Set type: biological process
Association: gene-biological process associations from curated gene annotations
Measurement: association by literature curation

The covalent alteration of one or more nucleotides within an mRNA molecule to produce an mRNA molecule with a sequence that differs from that coded genetically. (Gene Ontology, GO_0016556)

Genes (16):
A1CF APOBEC1 DKC1 HNRNPAB METTL14 METTL3 PUS1 PUS3 PUS7 PUS7L RPUSD2 RPUSD3 RPUSD4 SYNCRIP TRUB1 TRUB2

Link: http://amigo.geneontology.org/amigo/term/GO:0016556
